mislocalized nucleus during mating
Schizosaccharomyces pombe, PomBase single-locus phenotype annotations

A physical cellular phenotype in which a cell has a nucleus in an abnormal location during mating. The normal location of a single nucleus is at the midpoint of the long axis of the cell during vegetative growth, and during mating, the nucleus migrates towards the mating projection.

Identifier: FYPO:0003364
Synonyms: abnormal nucleus location during mating; abnormal nucleus position during mating; displaced nucleus during mating; mislocalised nucleus during mating; mislocalized nucleus during conjugation with cellular fusion; misplaced nuclei during mating
Parent terms: is a mislocalized nucleus

Genes whose perturbation gives this phenotype (1):
- fus1 (formin Fus1): fus1-B20 (unknown, Not assayed or wild type, microscopy) PMID:7791776
